plasminogen
Homo sapiens, Harmonizome dataset GeneRIF Biological Term Annotations

Set type: biological term
Association: gene-biological term associations from literature-supported statements describing functions of genes
Measurement: association by literature curation

Genes (184):
ACE, ACTA2, ADAMTS13, ADAMTS4, ADAMTS5, ADIPOQ, AGT, AKT1, ANG, ANXA2, APOE, BAK1, BCL2, BCL2L1, BDNF, BECN1, BMP2, BRAF, C4BPA, CACNA1C, CBS, CCKBR, CDH1, CEACAM1, CFH,
CFHR1, CFTR, COL1A1, CPB1, CPB2, CTNNB1, CTSB, CTSK, CTSL, CTSV, CXCL12, CXCL8, CXCR4, DNASE1, E2F1, EDN1, EGF, EGFR, EGR1, ENO1, EPO, ERBB2, ERBB3, ETS1, F2,
F3, F5, F7, FAP, FASLG, FGA, FGF1, FGF2, FGF4, FGF5, FGF7, FGG, FN1, GSN, H2BC26, HABP2, HGF, HIF1A, HMOX1, HNRNPC, HSPA4, HSPA5, HSPB1, HSPD1, IFNA1,
IGF2, IGF2R, IGFBP3, IL1A, IL1B, IL6, IL6ST, ILF3, ITGA5, ITGAM, ITGAV, ITGB1, ITGB2, ITGB3BP, ITGB6, JAG1, KDR, KLK6, KLK7, KNG1, KRT8, LEP, LGALS1, LPA, LRP1,
MAG, MAP2K3, MAPK1, MAPK14, MAPKAPK2, MBL2, MELTF, MIR181A1, MIR193A, MIR193B, MIR21, MMP1, MMP10, MMP12, MMP13, MMP19, MMP2, MMP3, MMP9, MRC2, MTHFR, NFKB1, NOS3, NOTCH1, OSM,
PDE4A, PDGFC, PDGFD, PGF, PIK3CA, PLA2G7, PLAT, PLAU, PLAUR, PLD1, PLG, PON2, PPARG, PRDX6, PRNP, PROC, PROS1, PSMA3, PTGS2, RAC1, RELN, RPS6KB1, S100A10, S100A4, SAA@,
SCARB1, SERBP1, SERPINA5, SERPINB2, SERPINB5, SERPINE1, SERPINF2, SERPINI1, SFTPB, SGK1, SIGLEC14, SLC25A4, SMAD4, SMAD6, SMPD3, SP1, SPARC, SPP1, ST14, SYK, TFAP2A, TGFB1, THBD, TIMP1, TMPRSS11E,
TP53, TRIM33, USF1, VDAC1, VEGFA, VNN2, VTN, VWF, WRN
